ZNF131 (zinc finger and BTB domain containing 35)
Homo sapiens, ChEA3 tissue library, innate immunity

Content: genes co-expressed with the factor in samples of this tissue

Co-expressed genes (300):
ZNF776, AMN1, MTF2, GPALPP1, USP33, ANGEL2, RBM26, TTC17, TYW1, ZNF37BP, RBMX, TCERG1, DNAAF10, ZNF253, ZNF644, MIGA1, TNRC6B, FAM161A, PRPF38B, BCLAF1, KRR1, AGO3, ARID4B, MRPL42, KIAA1143,
DCAF10, ZNF8, PHIP, ZNF264, LRRC34, BDP1, CSPP1, ZNF197, THUMPD1, U2SURP, PUS7L, SENP6, GON4L, PRRC2C, ZNF766, BRD10, NWD1, FTO, EHMT1, FUBP1, TUT4, GCC2, GIGYF2, HP1BP3, KANSL1,
XPNPEP3, MBD5, PPP1R12A, CCDC30, SLMAP, ZC3H12B, ZNF529, RBM25, SRSF10, C17orf75, ZNF280C, PHF20L1, PKN2, KNOP1, SCAPER, PLEKHH2, PNISR, NAA35, HUNK, ORC2, LATS1, RO60, LRIG2, SUDS3, ZFR,
RBM27, CSMD3, ATL2, ZNF24, ZNF430, METTL6, ZNF785, SCAI, PHC3, KMT2E, SCAF8, UTP14C, BCLAF3, BBX, CEP295, ZNF594, BAZ2B, RAB3IP, SLTM, ARID4A, USP49, SRRM1, ZNF568, SMG1, CCAR1,
DHX36, DDX10, ZNF292, NEMF, HBS1L, SREK1, CSPG4P12, TMEM67, RFC1, ZNF471, LZTFL1, POLR2B, FAM133B, TNRC6A, GTPBP10, ZNF587, ARID1B, LCLAT1, GTF2IRD2B, UPF2, TCEANC2, KMT2A, ICA1L, EPB41L4A, ESRRG,
ZSCAN30, KAT6A, ZNF667, STAG3L5P, DARS1, ADNP, ZNF221, TMEM231, GATAD2B, SETD2, AKAP9, FBXW7, ZNF445, ASH1L, PPP1R12B, C12orf76, CPLANE1, NIPBL, TOGARAM1, TPR, PCDH11X, PDE4C, ZNF326, EFHC1, ANKRD12,
SBNO1, POPDC1, ZNF850, OTUD3, ZNF714, PCDHA4, ZNF146, ARHGAP28, YY1, ZNF91, THOC2, CCDC180, SMCHD1, CBR4, CHD1, ZNF605, SPATS2, PDS5B, RBBP5, FLVCR1, SEPTIN7P2, SON, ZNF675, ZNF470, PUM1,
ZNF551, ERCC6L2, STRBP, PM20D2, RUFY2, ZNG1C, ZRANB3, SECISBP2, FBXO21, EPC1, ZNF519, MED28, GPR63, POGZ, DBT, TRMT9B, UNC80, RTKN2, KMT2C, SMC4, ZC3H11A, PRPF40A, TEX9, RNMT, CASP8AP2,
MSH5, IGSF1, ZNF621, LCOR, ZNF451, NHLRC2, DFFA, ODF2L, TTF1, ATP10B, SMARCC1, LINC02898, SRSF5, KIF27, USP37, CEP57, SMC5, HMGB1P8, SF3B1, ZNF121, CDH7, SIN3A, GJC1, SLC60A2, FRYL,
ZNF320, HELZ, KCNJ14, RIF1, ZNF431, PRPF38A, NEK1, ZC3H14, PABPC1P11, SRSF4, ICE2, CDKL5, TBL1XR1, NEXMIF, GABPB2, DPY19L4, CYB5R5, ZRANB2, EIF4B, ZFP14, RSPRY1, ZNF544, LIG3, NAPG, USP34,
TFAP4, CPSF6, DLG1, MKLN1, ADGRF1, ELP2, CCNB1IP1, MTPAP, SCN1A, TRIM13, SENP7, LRRC37BP1, MAN1A2, ZNF721, DDX5, CEP83, TBC1D32, LRRTM4, NFX1, RICTOR, SHPRH, FAM227A, BRWD1, RBM39, TCAM1P,
TUBE1, MED13L, RPRD2, ZNF148, CLASP1, DMTF1, RPL7L1, CCDC90B, PCDH9, SET, MRPS31P5, PHF3, ATXN2, ZNF426, SPICE1, NME9, PTGES3L, NUP43, ZNF518A, TASOR, FOXK1, ANKRD17, GSTCD, ZNF385D, STK33
